Set: decreased circulating luteinizing hormone level
Species: Mus musculus (genes given as human orthologs)
Database: Harmonizome dataset MPO Gene-Phenotype Associations
Description: lower than normal levels in the bloodstream of LH, the hormone that regulates steroid production by the interstitial cells of the testis and the ovary (Mammalian Phenotype Ontology, MP_0002773)
Link: http://www.informatics.jax.org/searches/Phat.cgi?id=MP:0002773
Set type: phenotype
Association: gene-phenotype associations from phenotyping studies of knockout mice
Measurement: association by various assays depending on phenotype

Genes (18):
OTX2, GNRHR, PRL, SIRT1, KISS1, NPEPPS, CRTC1, LATS1, CLOCK, IRS2, PGR, GHR, CGA, KISS1R, SOD1, NR1H3, FOXN1, LHCGR
